Organism: Mus musculus
Source: PTMsigDB
Category: kinase substrate sites curated by PhosphoSitePlus

Substrates and sites (11):
- Cct2 (chaperonin containing TCP1 subunit 2): S260
- Cdkn2a (cyclin dependent kinase inhibitor 2A): S71
- Crem (cAMP responsive element modulator): S133
- Dnajc2 (DnaJ heat shock protein family (Hsp40) member C2): S47
- Esr1 (estrogen receptor 1 (alpha)): S171
- Fmr1 (fragile X messenger ribonucleoprotein 1): S499
- Gria1 (glutamate receptor, ionotropic, AMPA1 (alpha 1)): T858
- Gsk3b (glycogen synthase kinase 3 beta): S9
- Mdm2 (MDM2 proto-oncogene): S163
- Rps6 (ribosomal protein S6): S235; S236
- Stk11 (serine/threonine kinase 11): S431

Kinase: p70S6K/Rps6kb1
